GO term: ABC-type cadmium transporter activity
Species: Arabidopsis thaliana
Database: Gene Ontology annotations
Description: Enables the transfer of a solute or solutes from one side of a membrane to the other according to the reaction: ATP + H2O + Cd (cytosol) = ADP + phosphate + Cd (vacuole).
Identifier: GO:0015434
Synonyms: cadmium ABC transporter
Parent terms: is a cadmium ion transmembrane transporter activity; is a ATPase-coupled monoatomic cation transmembrane transporter activity; is a ABC-type transporter activity
Aspect: molecular function
Evidence codes: IGI genetic interaction

Genes annotated directly (1):
- AT1G02260 (Divalent ion symporter): enables, IGI with SGD:S000002542 PMID:38640682
